GO term: cap-dependent translational initiation
Species: Arabidopsis thaliana
Database: Gene Ontology annotations
Description: The process where the cap structure, composed of a 7- methylguanosine (m7G) group and associated cap-binding proteins, located at the 5' end of an mRNA molecule, which serves as a molecular tag that marks the spot where the 40S ribosomal subunit, is recruited and will then scan in a 5' to 3' direction until an AUG codon is encountered in an appropriate sequence context to initiate mRNA translation.
Identifier: GO:0002191
Parent terms: is a cytoplasmic translational initiation
Aspect: biological process
Evidence codes: IEA electronic annotation

Genes annotated directly (2):
- AT4G20980 (Eukaryotic translation initiation factor 3 subunit 7 (eIF-3)): involved in, IEA
- AT5G44320 (Eukaryotic translation initiation factor 3 subunit 7 (eIF-3)): involved in, IEA
